# positive regulation of mesodermal cell fate specification (GO:0048337)

Organism: Caenorhabditis elegans
Source: WormEnrichr library Coexpression Predicted GO Biological Process 2018
Set type: genes predicted for the term from their co-expression with genes already linked to it

Genes (165):
lin-17, ceh-16, lin-59, daf-3, pqn-80, goa-1, dpy-27, ain-1, egl-30, dgn-1, cwn-2, ttx-1, pmk-1, let-526, dsh-1, hid-1, fox-1, sor-1, apa-2, pha-4, nsy-4, efn-2, hlh-30, ldb-1, tsp-21,
lin-10, cog-1, rho-1, eya-1, afd-1, unc-62, cnt-2, vab-3, dep-1, lrch-1, syx-3, dlg-1, syd-2, mig-15, lit-1, sdn-1, tag-196, hbl-1, apl-1, ftt-2, ebax-1, hmr-1, kin-20, ced-11, coh-1,
ceh-6, unc-112, nsy-1, mab-20, iff-2, F14B4.1, spc-1, hmg-1.1, ags-3, vab-23, dct-1, unc-84, rabr-1, ntl-2.1, asd-2, sax-3, egl-5, pros-1, sucl-1, pmk-3, toca-1, let-19, cyn-5, dpy-22, R03E9.2,
cwn-1, unc-97, shn-1, chd-3, lin-66, unc-5, cpd-2, klc-2, rgl-1, apb-1, tlp-1, zag-1, arf-1, ceh-32, hlb-1, his-71, epg-7, C56E6.2, pix-1, unc-115, eat-16, mec-8, casc-3, unc-70, bicd-1,
atf-2, elt-3, sup-37, epc-1, lin-39, unc-6, mig-10, plx-2, hrpa-2, elks-1, C17H11.6, ptp-3, elt-6, gei-4, cst-1, ina-1, ergi-3, ksr-1, myrf-2, cfz-2, grdn-1, plr-1, sox-2, lgl-1, smp-1,
alg-1, dys-1, let-607, unc-44, pptr-1, pkn-1, gldi-4, ptrn-1, exc-4, madd-2, cbp-1, dhcr-7, F43B10.1, atg-2, ceh-20, kal-1, cki-1, mig-2, ceh-27, unc-73, puf-9, unc-130, nhr-25, tbx-2, exc-9,
hmg-1.2, crb-1, syg-2, obr-3, mig-13, unc-129, ham-2, ajm-1, unc-83, let-60, lin-1, sup-12, sqst-1, Y67D8C.9, jmjd-3.1
